Organism: Homo sapiens
Source: miEAA, NPInter mature

microRNAs (128):
hsa-miR-100-5p, hsa-miR-106a-3p, hsa-miR-10a-3p, hsa-miR-10b-3p, hsa-miR-1200, hsa-miR-1206, hsa-miR-1207-3p, hsa-miR-1263, hsa-miR-1264, hsa-miR-1273c, hsa-miR-1305, hsa-miR-137-3p, hsa-miR-146b-3p, hsa-miR-149-3p, hsa-miR-150-3p, hsa-miR-153-3p, hsa-miR-154-3p, hsa-miR-155-3p, hsa-miR-16-2-3p, hsa-miR-183-3p, hsa-miR-186-3p, hsa-miR-1914-3p, hsa-miR-193b-3p, hsa-miR-195-3p, hsa-miR-196a-3p,
hsa-miR-196b-3p, hsa-miR-19a-3p, hsa-miR-19b-1-5p, hsa-miR-202-3p, hsa-miR-205-3p, hsa-miR-2054, hsa-miR-208a-3p, hsa-miR-208b-3p, hsa-miR-20b-3p, hsa-miR-2116-3p, hsa-miR-22-3p, hsa-miR-223-3p, hsa-miR-2276-3p, hsa-miR-2278, hsa-miR-24-2-5p, hsa-miR-25-3p, hsa-miR-27a-3p, hsa-miR-27b-3p, hsa-miR-296-3p, hsa-miR-29a-5p, hsa-miR-29b-2-5p, hsa-miR-31-3p, hsa-miR-3115, hsa-miR-3128, hsa-miR-3133,
hsa-miR-3143, hsa-miR-3145-3p, hsa-miR-3148, hsa-miR-3155a, hsa-miR-3163, hsa-miR-3168, hsa-miR-32-3p, hsa-miR-3201, hsa-miR-320a-3p, hsa-miR-320b, hsa-miR-320c, hsa-miR-320d, hsa-miR-329-3p, hsa-miR-335-3p, hsa-miR-338-3p, hsa-miR-339-3p, hsa-miR-33b-3p, hsa-miR-340-3p, hsa-miR-3529-5p, hsa-miR-362-3p, hsa-miR-363-3p, hsa-miR-363-5p, hsa-miR-367-3p, hsa-miR-369-3p, hsa-miR-370-3p,
hsa-miR-374a-3p, hsa-miR-375-3p, hsa-miR-377-3p, hsa-miR-378a-3p, hsa-miR-379-3p, hsa-miR-409-3p, hsa-miR-4257, hsa-miR-4282, hsa-miR-4284, hsa-miR-4325, hsa-miR-4429, hsa-miR-4458, hsa-miR-448, hsa-miR-4500, hsa-miR-450b-3p, hsa-miR-452-3p, hsa-miR-4676-3p, hsa-miR-484, hsa-miR-485-3p, hsa-miR-487a-3p, hsa-miR-488-3p, hsa-miR-494-3p, hsa-miR-499a-3p, hsa-miR-501-3p, hsa-miR-502-3p,
hsa-miR-504-5p, hsa-miR-507, hsa-miR-508-3p, hsa-miR-513a-3p, hsa-miR-515-3p, hsa-miR-518c-3p, hsa-miR-519e-3p, hsa-miR-520g-3p, hsa-miR-520h, hsa-miR-548d-3p, hsa-miR-548x-3p, hsa-miR-557, hsa-miR-567, hsa-miR-570-3p, hsa-miR-573, hsa-miR-583, hsa-miR-587, hsa-miR-590-3p, hsa-miR-603, hsa-miR-636, hsa-miR-656-3p, hsa-miR-769-3p, hsa-miR-892c-3p, hsa-miR-92a-1-5p, hsa-miR-92b-3p,
hsa-miR-935, hsa-miR-944, hsa-miR-98-5p

microRNA set: MTF2
